# RIVL

Organism: Caenorhabditis elegans
Source: WormBase anatomy annotations

Ring interneuron

Genes expressed here (34):
- ceh-89 (Homeodomain-only protein): WBPaper00060123 | enriched, WBPaper00065841
- ace-3 (Carboxylic ester hydrolase): WBPaper00049020 | enriched, WBPaper00065841
- flp-22 (SPSAKWMRF-amide 3): WBPaper00024197
- tab-1 (Homeobox domain-containing protein): WBPaper00023035; WBPaper00060815
- odr-2 (Homolog of Odr-2 (Two);Protein quiver;Protein sleepless): WBPaper00004498 | enriched, WBPaper00061340
- knl-1 (Outer kinetochore KNL1 complex subunit knl-1): WBPaper00066835
- npr-4 (G-protein coupled receptors family 1 profile domain-containing protein): WBPaper00033064
- unc-47 (Vesicular GABA transporter): WBPaper00050266
- ndc-80 (Kinetochore protein ndc-80): WBPaper00066835
- ceh-9 (Homeobox protein ceh-9): WBPaper00060123; WBPaper00060815 | enriched, WBPaper00065841
- ceh-48 (One cut domain family member): WBPaper00060123 | enriched, WBPaper00061340
- unc-7 (Innexin;Innexin unc-7): WBPaper00034741
- unc-8 (Degenerin unc-8): WBPaper00060815 | enriched, WBPaper00061340; WBPaper00065841
- ckr-1 (G-protein coupled receptors family 1 profile domain-containing protein): WBPaper00062141
- lin-41 (Protein lin-41): WBPaper00061922
- lad-2 (Ig-like domain-containing protein;Neuroglian): WBPaper00060815 | enriched, WBPaper00061340; WBPaper00065841
- cam-1 (Tyrosine-protein kinase receptor cam-1): WBPaper00003851 | enriched, WBPaper00061340
- cho-1 (High-affinity choline transporter 1): WBPaper00049020
- lgc-38 (Gamma-aminobutyric acid receptor subunit beta): WBPaper00050266
- ser-2 (G-protein coupled receptors family 1 profile domain-containing protein;Tyramine receptor Ser-2): WBPaper00060815 | enriched, WBPaper00061340
- unc-17 (Vesicular acetylcholine transporter unc-17): WBPaper00049020
- ace-4 (Carboxylic ester hydrolase): WBPaper00049020
- vem-1 (Protein vem-1): WBPaper00024484
- ceh-44 (Homeobox protein cut-like ceh-44): WBPaper00060123 | enriched, WBPaper00061340
- unc-103 (Cyclic nucleotide-binding domain-containing protein;Potassium voltage-gated channel unc-103): WBPaper00027020
- daf-14 (Smad-related protein daf-14): uncertain, WBPaper00003883
- zfh-2 (Zinc Finger and Homeobox;Zinc finger homeobox protein 4;Zinc finger protein): WBPaper00060123 | enriched, WBPaper00061340; WBPaper00065841
- zig-5 (Zwei Ig domain protein zig-5): WBPaper00005064
- unc-42 (Homeobox protein unc-42): WBPaper00003555; WBPaper00049020; WBPaper00060123; 2 more | enriched, WBPaper00065841
- zag-1 (Zinc finger E-box-binding homeobox protein zag-1): WBPaper00055360; WBPaper00060123 | enriched, WBPaper00061340; WBPaper00065841
- ceh-1 (Homeobox protein ceh-1): WBPaper00060123; WBPaper00060815
- lim-4 (LIM/homeobox protein lim-4): WBPaper00003593; WBPaper00049020; WBPaper00060123; 1 more | enriched, WBPaper00061340; WBPaper00065841
- pdf-1 (Pigment dispersing factor homolog pdf-1): WBPaper00060815 | enriched, WBPaper00065841
- npr-1 (Neuropeptide receptor npr-1): WBPaper00005512

Genes expressed here: WBPaper00060123 (11):
ceh-88 ceh-100 ceh-38 ceh-21 vab-3 ceh-41 ceh-39 ceh-30 ceh-58 ceh-82 ceh-74

Genes expressed here: WBPaper00060815 (6):
- srab-20 (Serpentine Receptor, class AB (Class A-like))
- dop-6 (G-protein coupled receptors family 1 profile domain-containing protein)
- dop-3 (Dopamine receptor 3)
- flp-13 (SPSAVPLIRF-amide)
- eat-4 (Major facilitator superfamily (MFS) profile domain-containing protein;putative vesicular glutamate transporter eat-4)
- acr-2 (Acetylcholine receptor subunit beta-type acr-2)

Genes expressed here: enriched, WBPaper00061340 (254):
egg-4 F55C10.5 C06G3.3 syd-9 tbc-18 inx-1 K09F6.13 egl-21 Y43F4A.1 Y17G7B.22 M176.5 ric-3 acly-2 ben-1 arrd-17 C13F10.1 T04F8.3 ceh-5 cnx-1 F28E10.4 acy-1 klc-2 sup-1 clc-3 C01H6.3
hlh-13 unc-69 ZK287.1 plst-1 F54E4.3 twk-17 C17H12.10 F57B7.2 cal-4 gpc-2 K08C9.5 F43C9.2 lron-3 Y54G2A.26 rga-9 calf-1 ZK757.1 jkk-1 sdz-16 F36H1.3 R04B3.2 sox-2 nhx-5 mig-13 Y38H6A.5
lron-10 lrk-1 set-11 pdfr-1 unc-10 cdka-1 saeg-1 mfsd-6 Y57G11C.22 far-1 hlh-17 ric-4 tbc-7 cysl-1 fmi-1 ncx-4 K02E10.5 slc-17.1 tam-1 C49A9.4 C55C3.8 F54G2.1 ceh-87 F13E9.11 sto-5
best-22 C42D4.18 W02C12.2 twk-39 nssp-60 mab-20 nlp-35 dhs-17 F58E6.11 mec-7 tppp-1 Y47G6A.15 ubql-1 tba-1 R12B2.3 rig-3 F17A9.5 Y73F8A.5 Y105E8A.28 F33G12.6 mec-2 F35C11.2 sax-3 E01G6.2 unc-41
angl-1 madd-4 phac-1 F45E1.1 E01A2.8 T10B5.4 K10C8.4 F16F9.1 F39B2.3 bris-1 unc-115 mig-1 rabi-1 kri-1 max-1 ast-1 F59F5.5 C17H12.5 nep-21 ZK418.11 T09B9.5 nlp-1 jnk-1 C15B12.2 snn-1
nlp-20 cpd-2 magu-2 F32B5.2 nssp-84 ZK54.3 shw-1 unc-80 mec-12 F56F10.2 C18G1.1 vhp-1 cla-1 K04E7.1 unc-13 mans-2 Y54E10BL.3 K09C8.9 T14B4.8 btbz-2 gpr-158 gpa-8 nssp-18 gln-2 hil-7
flcn-1 lgc-46 hot-5 cpg-2 uev-1 K01F9.2 ccdc-149 mnr-1 eva-1 F54G2.2 F32H5.3 cdh-1 cutl-26 sdpn-1 magu-3 D2023.3 arrd-15 W05H12.1 lst-4 wht-5 F31D4.8 unc-76 VM106R.1 fbxa-167 nep-26
tag-180 Y54G2A.18 F32B4.5 Y48G1C.13 gpa-9 nlp-71 F59B2.9 C31H5.5 rimb-1 B0207.2 pigk-1 F52B10.3 Y106G6G.2 F52G3.1 T05B4.13 K08E7.6 nlf-1 glb-3 his-37 F38B2.4 ins-6 rpm-1 sem-4 ptr-20 lge-1
mpz-1 sbt-1 F32B5.1 snpn-1 F10E7.9 ric-19 srt-62 pct-1 eat-16 cutl-23 lin-24 egg-5 H01G02.3 sro-1 dlc-2 his-41 ptp-3 cah-6 irk-1 nlp-18 mps-2 cnd-1 R74.8 syg-1 ceh-75
kdin-1 F36H1.11 F33D11.16 ZK353.4 unc-79 C29H12.6 M03C11.1 C46F11.6 B0563.6 tmem-132 ZK742.6 pod-1 nmtn-1 pfn-1 pkc-1 Y32H12A.6 C40A11.7 aho-3 asp-4 F15G9.1 ptrg-1 lgc-57 nanp-1 acr-12 F58A6.5
mbl-1 R13H4.5 ins-17 zmp-5

Genes expressed here: enriched, WBPaper00061340; WBPaper00065841 (36):
- apt-9 (ADP-ribosylation factor-binding protein GGA1)
- C24D10.49 (UPAR/Ly6 domain-containing protein)
- ceh-24 (Homeobox protein ceh-24)
- cest-19 (Carboxylesterase type B domain-containing protein)
- efn-2 (Ephrin RBD domain-containing protein)
- exp-2 (BTB domain-containing protein)
- F09B9.5 (SCP domain-containing protein)
- F20B6.4 (Envelope glycoprotein UL132)
- flp-12 (FMRF-Like Peptide)
- igcm-4 (receptor protein-tyrosine kinase)
- iglr-1 (Ig-like domain-containing protein)
- K01A6.6 (G_PROTEIN_RECEP_F1_2 domain-containing protein)
- lin-2 (Protein lin-2)
- lron-5 (LRRCT domain-containing protein)
- lron-9 (eLRR (extracellular Leucine-Rich Repeat) ONly)
- nrx-1 (Neurexin-3-beta)
- nssp-23 (uncharacterized protein)
- nssp-33 (DUF19 domain-containing protein)
- nssp-52 (Neuropeptide-Like Protein)
- pll-1 (Phosphoinositide phospholipase C)
- R13H4.6 (Lon proteolytic domain-containing protein)
- rhgf-1 (Guanine nucleotide exchange factor)
- somi-1 (Zinc finger protein somi-1)
- sup-9 (Two pore potassium channel protein sup-9)
- T27A10.2 (uncharacterized protein)
- tag-68 (Mothers against decapentaplegic homolog)
- tsp-7 (Tetraspanin)
- twk-29 (Potassium channel domain-containing protein)
- twk-48 (Potassium channel domain-containing protein)
- twk-49 (Potassium channel domain-containing protein)
- ugt-50 (Putative UDP-glucuronosyltransferase ugt-50;UDP-glucuronosyltransferase;glucuronosyltransferase)
- W05E10.2 (uncharacterized protein)
- Y51F10.4 (Aa_trans domain-containing protein;Amino acid transporter transmembrane domain-containing protein)
- ZC487.1 (ATP-grasp domain-containing protein)
- ZK265.7 (NAM-associated domain-containing protein)
- zyx-1 (Zyxin)

Genes expressed here: enriched, WBPaper00065841 (153):
kvs-1 T12D8.9 flp-7 nlp-9 F36G3.3 H04M03.12 unc-3 tmc-1 trp-2 Y53F4B.12 sol-1 hsp-70 AH9.6 F46C8.3 Y22D7AR.12 ZK353.10 glb-20 ZK1067.4 C26G2.2 nssp-77 lron-15 cpna-5 unc-75 sng-1 F46C5.2
C38C3.6 srt-49 twk-13 T01C1.4 gar-1 lgc-47 ZK1307.7 mgl-2 arrd-6 vab-19 Y39A3B.1 gap-1 tkr-3 twk-43 pde-1 Y73B6BL.270 him-6 rpy-1 srsy-2 acc-4 maf-1 R12B2.8 gbb-2 gcy-34 unc-49
K02A2.5 flp-2 T26C5.2 glc-2 srab-7 nssp-58 K07D4.4 F16C3.1 sod-4 F53F8.6 sru-26 gopc-1 W05F2.8 nssp-40 C48E7.6 F08G5.19 F19C6.3 K07C11.7 glr-4 sre-4 lron-6 stg-1 ZK1055.2 Y67H2A.9 H43I07.4
msa-1 del-1 acc-1 dnj-4 efn-4 F08G5.3 F59A7.14 T15B12.1 lron-14 agr-1 try-4 rbf-1 lgc-42 mtcl-1 T01B10.5 C50H11.13 dop-4 kvs-2 Y52B11A.4 frpr-18 unc-77 mec-1 lgc-52 nssp-11 nhr-158
neto-1 H39E23.2 twk-35 nlp-50 cpin-1 ZC155.2 Y41E3.465 Y47A7.2 hch-1 cah-5 srlf-7 rig-6 snt-7 nlp-64 mec-9 glb-4 mom-5 M03E7.1 pgp-8 glr-5 gar-2 chst-1 ZC487.2 ser-4 fbxa-125
nlp-49 srdf-2.2 Y18H1A.18 egl-36 sto-2 F49E10.4 rig-5 marc-5 cfz-2 F59B8.1 Y73E7A.3 asic-1 sox-3 M02E1.4 tsp-20 irk-3 glb-7 flp-19 Y57G11B.4 sol-2 nssp-15 Y53F4B.51 F46B6.2 ZC178.2 hot-8
frpr-11 glb-11 C33H5.16

Identifier: WBbt:0005043
Parent terms: is a lateral ganglion left neuron; is a head neuron; is a RIV
